Organism: Homo sapiens
Source: Harmonizome dataset HMDB Metabolites of Enzymes
Set type: metabolite
Association: protein-metabolite associations by manual literature curation
Measurement: association by literature curation

Genes (34):
APOA1 APOA4 APOA5 APOB APOC3 APOE CD36 CEL CES1 CETP CPT1A CPT1B CPT2 DGAT1 DGAT2 LIPA LIPC LIPE LIPF LIPG LPL MGLL MOGAT1 MOGAT2 MOGAT3
MTTP P4HB PLB1 PNLIP PNLIPRP1 PNLIPRP2 PNPLA3 PNPLA4 SLC27A1

Set: TG(22:0/20:3n6/20:1(11Z))
Link: http://www.hmdb.ca/metabolites/HMDB46712
